# Unclassified dioxygenases (DIOX-U)

Organism: Drosophila melanogaster
Source: FlyBase gene groups

Members (8):
Adi1, CG30022, CG5493, CG7550, hgo, Hpd, ninaB, v

Identifier: FBgg0001024
Parent terms: subgroup of Dioxygenases (DIOX)
